Organism: Homo sapiens
Source: Harmonizome dataset COMPARTMENTS Text-mining Protein Localization Evidence Scores
Set type: cellular component
Association: protein-cellular component associations from automated text-mining of biomedical literature
Measurement: association by text-mining

Genes (47):
- LHPP (phospholysine phosphohistidine inorganic pyrophosphate phosphatase)
- DECR1 (2,4-dienoyl-CoA reductase 1)
- PPOX (protoporphyrinogen oxidase)
- SCARA3 (scavenger receptor class A member 3)
- PIF1 (PIF1 5'-to-3' DNA helicase)
- BFSP2 (beaded filament structural protein 2)
- PMVK (phosphomevalonate kinase)
- KLHL27 (kelch like family member 27)
- MGAM (maltase-glucoamylase)
- RPS16 (ribosomal protein S16)
- MVD (mevalonate diphosphate decarboxylase)
- CPOX (coproporphyrinogen oxidase)
- VRK1 (VRK serine/threonine kinase 1)
- NADK (NAD kinase)
- PORCN (porcupine O-acyltransferase)
- VARS1 (valyl-tRNA synthetase 1)
- RPS15 (ribosomal protein S15)
- LATS1 (large tumor suppressor kinase 1)
- MVK (mevalonate kinase)
- YME1L1 (YME1 like 1 ATPase)
- ACACB (acetyl-CoA carboxylase beta)
- PGD (phosphogluconate dehydrogenase)
- CHRM2 (cholinergic receptor muscarinic 2)
- PGM1 (phosphoglucomutase 1)
- HAO1 (hydroxyacid oxidase 1)
- HAO2 (hydroxyacid oxidase 2)
- HNMT (histamine N-methyltransferase)
- GZMM (granzyme M)
- PCK2 (phosphoenolpyruvate carboxykinase 2, mitochondrial)
- PCK1 (phosphoenolpyruvate carboxykinase 1)
- CLPP (caseinolytic mitochondrial matrix peptidase proteolytic subunit)
- PKLR (pyruvate kinase L/R)
- TKT (transketolase)
- FECH (ferrochelatase)
- PKM (pyruvate kinase M1/2)
- IDE (insulin degrading enzyme)
- RAD21 (RAD21 cohesin complex component)
- ANG (angiogenin)
- NME3 (NME/NM23 nucleoside diphosphate kinase 3)
- IARS1 (isoleucyl-tRNA synthetase 1)
- SRI (sorcin)
- NME4 (NME/NM23 nucleoside diphosphate kinase 4)
- MDH2 (malate dehydrogenase 2)
- MDH1 (malate dehydrogenase 1)
- CASK (calcium/calmodulin dependent serine protein kinase)
- RNASEH2A (ribonuclease H2 subunit A)
- TPI1 (triosephosphate isomerase 1)

Gene set: etioplast
A plastid arrested in the development of chloroplasts from proplastids due to absence of light or low light conditions. (Gene Ontology, GO_0009513)
